Organism: Homo sapiens
Source: Enrichr library PFOCR Pathways 2023
Set type: genes read from a pathway figure of a published paper
Resource: https://pfocr.wikipathways.org/

Genes (11):
- CDH1 (cadherin 1)
- FGF1 (fibroblast growth factor 1)
- GRB2 (growth factor receptor bound protein 2)
- HAS2 (hyaluronan synthase 2)
- HMGA2 (high mobility group AT-hook 2)
- MTOR (mechanistic target of rapamycin kinase)
- NOTCH2 (notch receptor 2)
- NOTCH3 (notch receptor 3)
- SMAD2 (SMAD family member 2)
- SMAD3 (SMAD family member 3)
- STAT3 (signal transducer and activator of transcription 3)

Gene list: PMC7917704 F5
Study: PMC7917704
